Organism: Homo sapiens
Source: ChEA3 tissue library, urinary
Content: genes co-expressed with the factor in samples of this tissue

Co-expressed genes (300):
ESX1 MKX SLC10A4 TUBB8B FOXM1 SF3B4 TUBG1 UBQLN4 RP11-364B14.3 SNRNP200 NCAPD2 BRF2 NCAPH IGFBPL1 MYBL2 FSD1 HMGB2 RSU1P1 SMG5 ERCC2 SAC3D1 PRCC NKX6-3 PNMA5 CAND2
CH17-262O2.1 CDKN2C MRPL9 ILF2 MPP2 FMN2 RPS2 TEAD4 LMNB2 CCT3 CKAP2L CDCA8 POLR3C USP7 PKN3 OXTR WDR54 VGLL2 TYMS CCNF SAP130 RAD54L VPS72 RPL10P15 NKX3-2
POMGNT2 RANGAP1 TOE1 RP11-543P15.1 SMPD4 ENTREP3 NXF2B GAGE2A SPINK2 SF3A1 LHX2 FEN1 SSRP1 PDXP MIF PITX3 KIFC1 RP11-159J3.1 ELOVL2 MCM10 UNC93B5 TARS2 ZWINT RNF182 BTN1A1
PPM1G SF3A3 LY6K MOK CHAF1A DTNBP1 NUP153 AC016708.2 ABT1 RNASEH1P2 PA2G4 SGTA SV2A CDC25A AC243734.1 RNASEH2A CKS1B ENO1 RUVBL2 FZD9 GAGE12J DAXX PIP5K1A CDCA5 ISL1
DCLRE1B RPL8 GBX1 NKX2-5 PRDM13 TENM3 CDT1 WNT10B HNRNPD GPATCH4 FAF1 HIRIP3 DNMT1 BYSL KHSRP DNAAF5 PRMT5 BARHL2 GRK6 RPL23AP97 RP11-452G18.2 TAB1 RWDD4P2 MAD2L2 ZNF689
WBP11 NUP62 CCDC184 ASB12 EEF2 RPS2P46 RBM24 HAND1 HDGF EIF4EP2 RP4-613B23.5 CDKN2A NUDC HDHD5 NEK2P4 RNF40 TUBB DHX30 DLX4 SNRPC USP39 TPI1 ITPRIPL1 NOL7 BRSK2
AC012512.1 MCM2 SIX1 LBX1 SUPT16H IQGAP3 TRAIP EIF4A3 C9orf40 RUMY3 NOC2L BUB1 EFTUD2 ZNF511 WDR18 FAM167A MED15P8 WNT5B GNRHR2P1 KIF2C POC1A CENPU TMEM74 CDX2 STIP1
MRPL37 DNAJC8 CLEC2L SLC25A24P2 HOXD13 FKBPL CDCA4 ASF1B NUP188 UBAP2L CHD1L FBL PLAAT1 RP5-961K14.1 TAF5 CAP2 RBM8A CNNM3 RHNO1 PI4KB CLSPN CERS1 PLK1 COMMD1 CSPG5
NOLC1 PUSL1 GTSE1 EPOP CDC34 UBE2S XRCC6 PTF1A IGKV1OR1-1 BCORL1 BOP1 YBX1 TROAP CLPP LRRC46 JPH3 CEP85 IPO4 C4orf46 RAX DEK TMEM186 MLST8 NKX2-8 RPA2
TRIP13 BHLHE23 ABCF1 PSMD4 CLGN HTR6 UHRF1 RAC3 BIRC5 ADISSP PSRC1 DEAF1 AXL INCENP RP11-125O5.2 ATAD3A AL021546.6 INSYN2B RP11-433A19.2 KIF24 KIF17 SNRPA MRTO4 CDC45 DAQB-143M3.10
PLRG1 AC254952.1 UTF1 NT5C3B ESS2 SRM CILP2 CDC20 IPO5 CHST10 ARMC6 PPAN RFC2 CIAO1 GATA4 PUF60 H2BC19P SETD1A LMNB1 CDC25C C1QL4 RAET1K TUBA1B NEUROG2 AC008268.2
IFRD2 SNAPIN MRPL12 RCC1 KATNB1 TPX2 UNC93B2 BCL2L12 PSMC3IP PPIH FOXG1 GTPBP4 ZNF768 KIF20A RDM1 PCDH19 RADIL PPP4C RHOQP1 URAD HROB PSMB4 PRPF19 TIGD3 NUCLEOLIN

Transcription factor: MYOD1 (myogenic differentiation 1)
